MP_INCREASED_MUSCLE_WEIGHT
Mus musculus, MSigDB 2026.2.Mm, Mammalian Phenotype Ontology

greater than average muscle weight

Exact source: MP:0003397

Members (11):
Sgca Inhba 2310065F04Rik Grb10 Tmem182 Ccl2 Mstn Tll2 Inhbb Mir92b Dmd
